Set: positive regulation of dna recombination
Species: Homo sapiens
Database: Harmonizome dataset GO Biological Process Annotations
Description: Any process that activates or increases the frequency, rate or extent of DNA recombination. (Gene Ontology, GO_0045911)
Link: http://amigo.geneontology.org/amigo/term/GO:0045911
Set type: biological process
Association: gene-biological process associations from curated gene annotations
Measurement: association by literature curation

Genes (16):
- CD28 (CD28 molecule)
- CD40 (CD40 molecule)
- CLCF1 (cardiotrophin like cytokine factor 1)
- EXOSC3 (exosome component 3)
- IFNG (interferon gamma)
- IL2 (interleukin 2)
- IL4 (interleukin 4)
- NSD2 (nuclear receptor binding SET domain protein 2)
- PAXIP1 (PAX interacting protein 1)
- PRDM9 (PR/SET domain 9)
- STAT6 (signal transducer and activator of transcription 6)
- TBX21 (T-box transcription factor 21)
- TGFB1 (transforming growth factor beta 1)
- TNFSF13 (TNF superfamily member 13)
- TNFSF4 (TNF superfamily member 4)
- UBE2B (ubiquitin conjugating enzyme E2 B)
